microRNA set: CCUGCCU
Species: Mus musculus
Database: miEAA, miRBase Seed family mature

microRNAs (1):
- mmu-miR-7016-3p
